tftc-5 (General transcription factor 3C polypeptide 5)
Caenorhabditis elegans, TransmiR v3, ChIP-seq

Level 1: binding at a predicted promoter (6):
cel-mir-230, cel-mir-235, cel-mir-239a, cel-mir-249, cel-mir-4936, cel-mir-51

Level 2: binding at a promoter supported by high-throughput data (1):
- cel-mir-1823
